Gene set: MP:0003546 decreased alcohol consumption
Species: Mus musculus
Database: Enrichr library MGI Mammalian Phenotype 2017
Set type: genes associated with a phenotype

Genes (12):
Cacna1b, Drd2, Gria3, Drd3, Aldh2, Gnas, Grin1, Slc18a2, Grm5, Mpdz, Ccr2, CCL13
